Organism: Mus musculus
Source: Gene Ontology annotations
Aspect: cellular component
Further genes annotated only to more specific terms: 420
Evidence codes: IBA biological aspect of ancestor; IEA electronic annotation; ISO sequence orthology

Genes annotated directly (1):
- Chrna9 (cholinergic receptor, nicotinic, alpha polypeptide 9): part of, IBA

Genes annotated directly: part of, IEA; ISO (22):
Slc7a9, Slc3a1, Slc30a1, Slc7a7, Slc7a8, Slc30a3, Cngb1, Ace2, Slc30a5, Slc7a6, Slc30a6, Slc3a2, Slc30a8, Slc30a2, Slc30a7, Slc30a10, Slc5a2, Slc7a5, Slc30a4, Cngb3, Slc7a11, Slc6a19

Genes annotated directly: part of, ISO (6):
- C8a (complement component 8, alpha polypeptide)
- C9 (complement component 9)
- Cnga3 (cyclic nucleotide gated channel alpha 3)
- C8b (complement component 8, beta polypeptide)
- Pdzk1ip1 (PDZK1 interacting protein 1)
- C8g (complement component 8, gamma polypeptide)

GO term: transmembrane transporter complex
A transmembrane protein complex which enables the transfer of a substance from one side of a membrane to the other.
Identifier: GO:1902495
Parent terms: is a membrane protein complex; is a transporter complex
Child terms with annotated genes: monoatomic ion channel complex (289); respiratory chain complex I (47); respiratory chain complex III (10); respiratory chain complex IV (22); ATPase dependent transmembrane transport complex (54); S100A9 complex (2); mitochondrial pyruvate carrier complex (1)
